Childhood Solid Neoplasm
Homo sapiens, Enrichr library DisGeNET

Set type: genes associated with a disease
Resource: https://www.disgenet.org

Genes (23):
BRAF, CD19, CD274, CD40, ELANE, ERBB3, FOXO1, HDAC6, HLA-DRB1, IMPACT, INSR, MACC1, MCL1, MDK, MIR21, MLLT11, MYCN, MYD88, PDCD1, RBM45, TRPM7, VEGFA, XRCC6
